Organism: Rattus norvegicus
Source: Gene Ontology annotations
Aspect: biological process
Evidence codes: IBA biological aspect of ancestor; IEA electronic annotation; ISO sequence orthology; ISS sequence or structural similarity

Genes annotated directly (5):
- Mettl23 (methyltransferase 23, arginine): acts upstream of positive effect, ISS; ISO
- Morc1 (MORC family CW-type zinc finger 1): acts upstream of or within, ISO
- Stpg4 (sperm-tail PG-rich repeat containing 4): acts upstream of positive effect, ISO | involved in, IBA; ISO
- Tet1 (tet methylcytosine dioxygenase 1): acts upstream of or within, ISO
- Tet3 (tet methylcytosine dioxygenase 3): involved in, IEA; ISO

GO term: epigenetic programing of male pronucleus
The global programming of epigenetic modifications in the male pronucleus of the newly fertilized zygote. The most major change in the paternal genome is DNA demethylation, which takes place before the first cell division.
Identifier: GO:0044727
Synonyms: epigenetic reprograming of male pronucleus; epigenetic reprograming of paternal genome in zygote
Parent terms: is a epigenetic programming in the zygotic pronuclei
